# propionate metabolic process

Organism: Pseudomonas aeruginosa PAO1
Source: Gene Ontology annotations
Aspect: biological process
Evidence codes: IBA biological aspect of ancestor

The chemical reactions and pathways involving propionate, the anion derived from propionic (propanoic) acid, a carboxylic acid important in the energy metabolism of ruminants.

Genes annotated directly (1):
- prpD (2-methylcitrate dehydratase): involved in, IBA

Further genes annotated to more specific terms (7):
acnA acnB PA0793 PA0794 PA4872 prpB prpC

Identifier: GO:0019541
Synonyms: propanoate metabolic process; propanoate metabolism; propionate metabolism
Parent terms: is a short-chain fatty acid metabolic process
Child terms with annotated genes: propionate catabolic process (8)
